Organism: Homo sapiens
Source: Harmonizome dataset Pathway Commons Protein-Protein Interactions
Set type: interacting protein
Association: protein-protein associations from low-throughput or high-throughput protein-protein interaction data
Measurement: association by data aggregation

Genes (635):
ABCD3, ABHD12, ACBD3, ACOT8, ACSL1, ACSL3, ACSL4, ACTB, ADRB2, ADRM1, AFG3L2, AGK, AGPS, AIFM1, AKAP8L, ALDH3A2, ALG1, ALYREF, AP1G1, AP1M1, APMAP, ARCN1, ARFGEF1, ARFGEF2, ARL8A,
ARL8B, ASPH, ATAD3A, ATAD3B, ATG5, ATL3, ATP1A1, ATP1B3, ATP2A2, ATP2A3, ATP2B4, ATP5F1A, ATP5F1B, ATP5F1C, ATP5F1D, ATP5MF, ATP5MG, ATP5MK, ATP5PB, ATP5PD, ATP5PF, ATP5PO, ATR, ATXN10, ATXN2L,
AUP1, AURKB, B3GNT1, BAG2, BAX, BCAP31, BSG, BZW1, C1QBP, C3, CAD, CALM1, CALR, CANX, CAPN1, CAPRIN1, CCDC124, CCDC47, CCDC85C, CCNC, CCT2, CCT3, CCT4, CCT5, CCT6A,
CCT7, CDC42EP1, CDIPT, CDK19, CEPT1, CERS1, CFL1, CHAF1B, CHCHD3, CHCHD6, CHD4, CHI3L2, CHP1, CIP2A, CKAP4, CLCC1, CLGN, CLN6, CLPB, CLPP, CLPTM1, CLPX, CLTA, CNP, COMT,
COPA, COPB1, COPB2, COPG2, COPS5, COX17, COX4I1, COX5A, COX6C, COXFA4, CPT2, CSE1L, CSTF1, CTSD, CUL3, CYB5B, CYB5R3, CYP2C8, CYP3A4, CYP51A1, DAD1, DARS1, DDB1, DDOST, DDX20,
DDX6, DHCR24, DHCR7, DHRS7, DHRS7B, DNAAF5, DNAJA1, DNAJA2, DNAJA4, DNAJB1, DNAJB11, DNAJB12, DNAJC11, DNAJC7, DPM1, DYNC1H1, DYNC1I2, DYNC1LI1, DYNC1LI2, E2F4, ECPAS, EEF1B2, EEF1G, EEF2, EFHD1,
EIF1B, EIF2S1, EIF3B, EIF3H, EIF3I, EIF4A1, ELOB, ELOC, EMC1, EMD, ENDOD1, EPHX1, EPRS1, ERGIC2, ERGIC3, ERLEC1, ERLIN2, ERP44, ESYT1, ESYT2, FAF2, FAM162A, FAM186B, FANCD2, FANCI,
FAR1, FDFT1, FKBP8, FLNA, FLOT1, FOXK1, FOXK2, GANAB, GATAD2A, GCDH, GCN1, GDPD1, GID8, GIGYF1, GLG1, GLUD1, GNAI1, GNAI2, GNAI3, GNB1, GNB3, GNB4, GNPAT, GOLGA2, GPAT4,
GTF3C1, GTF3C3, GTF3C5, GTF3C6, HACD3, HADHA, HADHB, HAX1, HEATR1, HECTD1, HIGD1A, HLA-B, HLA-C, HM13, HNRNPA0, HNRNPD, HNRNPDL, HNRNPF, HNRNPH1, HNRNPK, HNRNPM, HNRNPU, HSD17B12, HSP90AA1, HSP90AB1,
HSPA1B, HSPA4, HSPA4L, HSPA5, HSPA6, HSPA8, HSPBP1, HSPD1, HSPH1, HUWE1, HYOU1, IARS1, IFIH1, IKBKE, ILF3, IMMT, IMPDH2, INSIG1, IPO7, IPO8, IRAK1, IRS4, ITGAL, ITGB2, ITM2B,
KDELR2, KIR3DL1, KIR3DL2, KLHDC2, KPNA2, KPNB1, KRTCAP2, LAGE3, LAMP1, LARS1, LDLR, LETM1, LMAN1, LMAN2, LMBR1, LPCAT1, LRPPRC, LRRC59, LYPLAL1, LZTR1, M6PR, MAD2L1, MAGED1, MAGED2, MAIP1,
MARS1, MAT2A, MBD3, MCC, MDM2, MDN1, MED12, MED13, MED13L, MED14, MED15, MED16, MED17, MED20, MED23, MED24, MED25, MED26, MED27, MED29, MED4, MED8, MED9, MESD, MGME1,
MICOS13, MLF2, MLLT11, MMS19, MOGS, MON2, MPG, MTA1, MTA2, MTDH, MTHFD2, MTNR1A, MTX1, NAP1L1, NCLN, NDUFA13, NDUFA5, NDUFA8, NDUFAF3, NDUFAF4, NDUFS2, NDUFS3, NDUFS7, NGLY1, NIPSNAP1,
NLRX1, NME2, NOMO1, NOMO3, NOP58, NSDHL, NUCLEOLIN, NUP205, NUP210, NUP93, OS9, OSBPL8, OSGEP, PABPC1, PAK2, PAM16, PARP1, PCBP1, PCBP2, PCNA, PCYOX1, PDIA3, PDIA6, PELO, PGAM5,
PGRMC2, PHB1, PHB2, PHGDH, PI4KA, PIKFYVE, PIP4K2A, PNKD, POLDIP2, POLR2A, POLR2B, POLR2H, POR, PPP2CA, PPP2CB, PPP2R1A, PPP2R1B, PPP2R5C, PPP2R5E, PPP6C, PPP6R3, PPT1, PRKAR2A, PRKCSH, PRKDC,
PRPF8, PSMC2, PSMC5, PSMC6, PSMD2, PSMD3, PSMD6, PTGES2, PTOV1, PTPN1, PTRH2, PYCR2, RAB10, RAB11A, RAB14, RAB1B, RAB21, RAB2A, RAB4A, RAB5B, RAB5C, RAB5IF, RAB6A, RAB7A, RAB8A,
RABGAP1, RAC1, RAD23A, RAD23B, RAI14, RANBP1, RANBP9, RAP1A, RARS1, RBBP4, RBBP7, RCN2, RDH11, RDH13, RER1, RFC3, RFT1, RHBDD2, RHOC, RNF13, RNF5, RPA1, RPA2, RPA3, RPL12,
RPL13, RPL14, RPL15, RPL17, RPL18, RPL19, RPL21, RPL22, RPL23, RPL23A, RPL24, RPL26, RPL27, RPL29, RPL3, RPL31, RPL35, RPL36, RPL4, RPL5, RPL6, RPL7, RPL8, RPLP0, RPLP1,
RPLP2, RPN1, RPN2, RPS14, RPS20, RPS27, RPS28, RPS3A, RPS4X, RPS6, RPS7, RPSA, RTN4, RUVBL1, RUVBL2, S100A11, SACM1L, SCAMP3, SCAP, SCCPDH, SCFD1, SCO2, SDF2, SDF2L1, SDF4,
SDHA, SEC22B, SEC61A1, SEC61B, SEC62, SEH1L, SEL1L, SERBP1, SF3B3, SFXN1, SKP1, SLC16A1, SLC1A5, SLC25A1, SLC25A10, SLC25A11, SLC25A12, SLC25A13, SLC25A18, SLC25A19, SLC25A21, SLC25A22, SLC25A3, SLC25A33, SLC25A4,
SLC25A5, SLC25A6, SLC2A1, SLC37A4, SLC39A7, SLC3A2, SLC7A5, SMC1A, SMC3, SMC4, SNRPF, SPAG5, SPCS2, SPCS3, SPTLC1, SPTLC2, SRP68, SRP72, SRPRB, SRSF2, SRSF3, SSR1, SSR3, SSR4, ST13,
STAT1, STAT2, STAT3, STIP1, STOML2, STT3A, STT3B, STUB1, SUCLA2, SUN1, SURF4, SV2A, SYNGR1, SYNJ2BP, TAF1, TAGLN2, TARS2, TBC1D15, TBCD, TCP1, TECR, TFRC, THOC2, TIMM10, TIMM13,
TIMM23, TIMM50, TIMM8A, TIMM8B, TIMMDC1, TIMP2, TM9SF2, TM9SF4, TMED10, TMED2, TMED9, TMEM109, TMEM161A, TMEM205, TMEM33, TMEM38B, TMPO, TMX1, TNPO1, TNPO2, TNPO3, TNS2, TOMM22, TOMM70, TOR1AIP1,
TP53, TRAF6, TRAFD1, TRAP1, TRBC1, TRBV12-3, TRIM28, TRIP13, TTC1, TTI1, TUBA1A, TUBA1B, TUBA1C, TUBB, TUBB2A, TUBB2B, TUBB3, TUBB4A, TUBB4B, TUBB6, TUFM, TXN, UBC, UBE2C, UBE2S,
UBE3C, UBL4A, UFL1, UGGT1, UNC45A, UQCRC1, UQCRC2, USP7, VAC14, VAMP3, VAPA, VAPB, VAT1, VCP, VDAC1, VDAC2, VHL, VIM, VTI1A, WDR6, WRNIP1, XPO1, XPO5, XPOT, XRCC5,
XRCC6, YBX1, YME1L1, YWHAB, YWHAE, YWHAG, YWHAQ, YWHAZ, ZMPSTE24, ZNG1F

Gene set: PGRMC1
progesterone receptor membrane component 1. This gene encodes a putative membrane-associated progesterone steroid receptor. The protein is expressed predominantly in the liver and kidney. [provided by RefSeq, Mar 2010] (NCBI Entrez Gene Database, 10857)
Link: http://www.ncbi.nlm.nih.gov/gene/10857
